Organism: Rattus norvegicus
Source: Rat Genome Database disease ontology annotations
Evidence codes: ISO sequence orthology

Genes annotated directly (1):
- Slc12a5 (solute carrier family 12 member 5): ISO from ClinVar PMID:17576681 | susceptibility, ISO from OMIM

Disease: Idiopathic Generalized Epilepsy 14
An idiopathic generalized epilepsy that has material basis in heterozygous mutation in the SLC12A5 on chromosome 20q13.12.
Identifier: DOID:9009306
Synonyms: EIG14
Parent terms: is a Idiopathic Generalized Epilepsy
